microRNA set: DERL1
Species: Homo sapiens
Database: miEAA, NPInter mature

microRNAs (25):
hsa-miR-4306, hsa-miR-450b-3p, hsa-miR-1253, hsa-miR-507, hsa-miR-382-3p, hsa-miR-384, hsa-miR-19b-1-5p, hsa-miR-4328, hsa-miR-22-3p, hsa-miR-136-3p, hsa-miR-499a-3p, hsa-miR-557, hsa-miR-618, hsa-miR-26b-3p, hsa-miR-1197, hsa-miR-27b-3p, hsa-miR-19a-3p, hsa-miR-27a-3p, hsa-miR-3175, hsa-miR-19b-2-5p, hsa-miR-660-5p, hsa-miR-1224-3p, hsa-miR-592, hsa-miR-223-3p, hsa-miR-185-3p
